developmental and epileptic encephalopathy 1
Danio rerio, Alliance of Genome Resources disease annotations

A developmental and epileptic encephalopathy characterized by X-linked recessive inheritance of frequent tonic seizures or spasms beginning in infancy that has material basis in mutation in the ARX gene on chromosome Xp21.

Identifier: DOID:0080468
Synonyms: DEE1; early infantile epileptic encephalopathy 1; EIEE1; infantile epileptic-dyskinetic encephalopathy; ISSX1; X-linked infantile spasms
Parent terms: is a early infantile epileptic encephalopathy; is a X-linked recessive disease; is a developmental and epileptic encephalopathy
Evidence codes: IEA electronic annotation; TAS traceable author statement

Associated genes (2):
- arxa (aristaless related homeobox a): implicated, TAS (s3005) PMID:41118267 | implicated via orthology, IEA based on ARX (Hsa)
- arxb (aristaless related homeobox b): implicated via orthology, IEA based on ARX (Hsa)
